Organism: Homo sapiens
Source: DisGeNET, all sources
Class: Disease or Syndrome

Score below 0.1, mostly text-mined (9):
BNIP3L, DUSP5, HLA-B, IL4, LTA, PTPN12, TLR4, TP53, NLRP3

Disease: Juvenile spondyloarthropathy
UMLS: C0409676
